congenital nongoitrous hypothyroidism 5
Xenopus tropicalis, Alliance of Genome Resources disease annotations

A congenital hypothyroidism that has material basis in heterozygous mutation in the NKX2-5 gene on chromosome 5q35.

Identifier: DOID:0070125
Synonyms: CHNG5
Parent terms: is a autosomal dominant disease; is a Congenital Nongoitrous Hypothyroidism
Evidence codes: IEA electronic annotation

Associated genes (1):
- nkx2-5 (NK2 homeobox 5): implicated via orthology, IEA based on NKX2-5 (Hsa)
